# cell volume homeostasis

Organism: Canis lupus familiaris
Source: Gene Ontology annotations
Aspect: biological process
Evidence codes: IEA electronic annotation; ISS sequence or structural similarity

Any process involved in maintaining the steady state of a cell's volume. The cell's volume refers to the three-dimensional space occupied by a cell.

Genes annotated directly (1):
- AQP1 (aquaporin 1): involved in, ISS; IEA

Genes annotated directly: involved in, IEA (20):
OXSR1, GNB3, A0A8I3PBG7, SLC12A2, SLC12A4, ABCB8, LRRC8E, SLC12A8, SLC12A6, WNK1, SLC12A7, A0A8I3S9X7, LRRC8A, CLNS1A, STK39, SLC12A9, SLC12A5, SLC12A1, CCDC51, SLC12A3

Further genes annotated to more specific terms (5):
- AQP11 (aquaporin 11)
- SHANK3 (SH3 and multiple ankyrin repeat domains 3)
- AQP4 (aquaporin 4)
- KCNMA1 (potassium calcium-activated channel subfamily M alpha 1)
- CLN3 (CLN3 lysosomal/endosomal transmembrane protein, battenin)

Identifier: GO:0006884
Synonyms: regulation of cell volume
Parent terms: is a regulation of cell size; is a cellular homeostasis
Child terms with annotated genes: intracellular water homeostasis (4); negative regulation of cell volume (2)
